GCAGCAU
Mus musculus, miEAA, miRBase Seed family mature

microRNAs (2):
- mmu-miR-103-3p
- mmu-miR-107-3p
